Organism: Homo sapiens
Source: DGIdb

Targets (5):
- FGFR1 (fibroblast growth factor receptor 1): inhibitor; GuideToPharmacology
- FGFR2 (fibroblast growth factor receptor 2): inhibitor; GuideToPharmacology, TTD
- FGFR3 (fibroblast growth factor receptor 3): inhibitor; GuideToPharmacology, JAX-CKB
- FGFR4 (fibroblast growth factor receptor 4): inhibitor; GuideToPharmacology
- KDR (kinase insert domain receptor): inhibitor; GuideToPharmacology

Compound: LY2874455
